regulation of transcription elongation by RNA polymerase II
Macaca mulatta, Gene Ontology annotations

Any process that modulates the frequency, rate or extent of transcription elongation, the extension of an RNA molecule after transcription initiation and promoter clearance by the addition of ribonucleotides, catalyzed by RNA polymerase II.

Identifier: GO:0034243
Synonyms: regulation of RNA elongation from RNA polymerase II promoter; regulation of transcription elongation from RNA polymerase II promoter
Parent terms: is a regulation of DNA-templated transcription elongation
Regulates: regulates transcription elongation by RNA polymerase II
Child terms with annotated genes: positive regulation of transcription elongation by RNA polymerase II (24); negative regulation of transcription elongation by RNA polymerase II (13)
Aspect: biological process
Evidence codes: IBA biological aspect of ancestor; IEA electronic annotation

Genes annotated directly (1):
- EAPP (E2F associated phosphoprotein): involved in, IBA

Genes annotated directly: involved in, IEA (19):
- EAF1 (ELL associated factor 1)
- EAF2 (ELL associated factor 2)
- INTS1 (integrator complex subunit 1)
- INTS10 (integrator complex subunit 10)
- INTS11 (integrator complex subunit 11)
- INTS12 (integrator complex subunit 12)
- INTS13 (integrator complex subunit 13)
- INTS14 (integrator complex subunit 14)
- INTS15 (integrator complex subunit 15)
- INTS3 (integrator complex subunit 3)
- INTS4 (integrator complex subunit 4)
- INTS5 (integrator complex subunit 5)
- INTS6 (integrator complex subunit 6)
- INTS7 (integrator complex subunit 7)
- INTS8 (integrator complex subunit 8)
- INTS9 (integrator complex subunit 9)
- PPP2R1A (protein phosphatase 2 scaffold subunit Aalpha)
- WDR43 (WD repeat domain 43)
- ZMYND11 (zinc finger MYND-type containing 11)

Further genes annotated to more specific terms (35):
AFF1 BTBD18 CCNK CCNT1 CCNT2 CDC73 CDK12 CDK13 CDK9 CDKL5 CTNNB1 ELL ELL2 ELL3 F6TR90 GTF2F1 HEXIM1 HNRNPU LDB1 LRRC27 NELFA NELFB NELFCD NELFE PARP1
PPP1CA PPP1R10 PWWP2A RECQL5 RNF168 SUPT5H TOX4 VHL WDR82 ZMYND8
